# cutaneous leiomyosarcoma

Organism: Homo sapiens
Source: Harmonizome dataset DISEASES Text-mining Gene-Disease Association Evidence Scores
Set type: disease
Association: gene-disease associations from automated text-mining of biomedical literature
Measurement: association by text-mining

Genes (12):
FOXO4 CALD1 CLEC2A FH CD68 KIT MITF NGFR EWSR1 SYP LYZ F8
